Set: PMC3094296__F1
Species: Homo sapiens
Database: Harmonizome dataset PFOCR Pathway Figure Associations 2024
Description: KEGG pathways used for the influence approach (Pathway Figure Optical Character Recognition, )
Study: PMC3094296
Link: https://pfocr.wikipathways.org/figures/PMC3094296__F1.html
Set type: pathway
Association: protein-pathway associations extracted from figures in published literature
Measurement: association by literature curation

Genes (21):
- B2M (beta-2-microglobulin)
- CIITA (class II major histocompatibility complex transactivator)
- CXCL1 (C-X-C motif chemokine ligand 1)
- CXCL10 (C-X-C motif chemokine ligand 10)
- CXCL11 (C-X-C motif chemokine ligand 11)
- CXCL2 (C-X-C motif chemokine ligand 2)
- CXCL3 (C-X-C motif chemokine ligand 3)
- CXCL5 (C-X-C motif chemokine ligand 5)
- CXCL6 (C-X-C motif chemokine ligand 6)
- CXCL9 (C-X-C motif chemokine ligand 9)
- CXCR3 (C-X-C motif chemokine receptor 3)
- IL1B (interleukin 1 beta)
- IL6 (interleukin 6)
- IRF3 (interferon regulatory factor 3)
- RAC1 (Rac family small GTPase 1)
- STAT1 (signal transducer and activator of transcription 1)
- TBK1 (TANK binding kinase 1)
- TLR1 (toll like receptor 1)
- TLR2 (toll like receptor 2)
- TLR3 (toll like receptor 3)
- TRAF3 (TNF receptor associated factor 3)
